Zucchini yellow mosaic virus (strain Singapore): curated Gene Ontology annotations
Source: UniProt-GOA
Evidence codes: ISS sequence or structural similarity

host cell cytoplasm (cellular component, GO:0030430)
- O36979 (Genome polyprotein): located in, ISS

host cell cytoplasmic vesicle (cellular component, GO:0044161)
- O36979: located in, ISS

host cell nucleus (cellular component, GO:0042025)
- O36979: located in, ISS
